Organism: Homo sapiens
Source: DSigDB
Evidence: approved drug, PubChem bioassay activity

Targets (4):
- ABCC8 (ATP binding cassette subfamily C member 8)
- ALB (albumin): Kd 6.0256 uM
- DRD2 (dopamine receptor D2)
- KCNJ11 (potassium inwardly rectifying channel subfamily J member 11)

Compound: tolbutamide
